Organism: Homo sapiens
Source: Gene Ontology annotations
Aspect: biological process
Evidence codes: ISS sequence or structural similarity

Genes annotated directly (1):
- MIR29B1 (microRNA 29b-1): involved in, ISS

GO term: negative regulation of intestinal epithelial cell development
Any process that stops, prevents or reduces the frequency, rate or extent of intestinal epithelial cell development.
Identifier: GO:1905299
Synonyms: down regulation of intestinal epithelial cell development; down-regulation of intestinal epithelial cell development; downregulation of intestinal epithelial cell development
Parent terms: is a negative regulation of cell development; is a negative regulation of epithelial cell differentiation; is a negative regulation of multicellular organismal process; is a regulation of intestinal epithelial cell development
Regulates: negatively regulates intestinal epithelial cell development
